Gene set: BL8779 (SEPT9)
Species: Homo sapiens
Database: Harmonizome dataset NURSA Protein Complexes
Set type: protein complex
Association: protein-protein complex associations by identification of protein in complex recovered using IP-MS
Measurement: protein complex by immuno-precipitation followed by mass spectrometry

Genes (156):
ACAN, ACTB, ACTG2, ADAM22, ADCY8, ANKRD33, ANXA2, AP1G1, API5, ARHGAP19, ARHGEF2, BRSK2, C2CD5, CACNA1A, CAPZA1, CARD8, CEP55, CFAP20, CNTNAP2, COPA, CTNND1, CTSD, DCD, DDX39A, DDX5,
DHX9, DSP, DYNC1H1, EEF1A1, EEF1B2, EEF1D, EEF1G, EIF4A1, EIF4A2, EPRS1, ESCO2, EXOSC2, FASN, FGF4, FLACC1, FLG2, FLNA, FNDC11, GPKOW, GTF2I, HCFC1, HDAC2, HDLBP, HNRNPK, HNRNPU,
HRNR, HSP90AB1, HSPA1A, HSPA1B, HSPA1L, HSPA2, HSPA4, HSPA5, HSPA6, HSPA8, HSPB1, IQGAP1, IRF2BP2, IRX4, KHSRP, LMNA, MAD1L1, MAP4, MATR3, MGA, MIDEAS, MIOS, MKI67, MTA2, MTERF1,
MTMR3, MTREX, MYH9, MYL6, NDRG1, NF1, NIBAN2, NPM1, NUCLEOLIN, NUMA1, NUP153, NUP214, PBRM1, PCBP1, PCBP2, PCBP3, PCDHGB7, PCMT1, PDS5A, PHF8, PLXNA4, POLDIP3, PRPF8, PTBP1, PTBP2,
RAB5C, RANBP2, RASL11B, RBBP7, RFC2, RFC3, RFC5, RIF1, RPL11, RPL8, RPLP0, RPS3, RPS4X, RUVBL1, RUVBL2, SEC13, SEC16A, SEPTIN10, SEPTIN11, SEPTIN2, SEPTIN6, SEPTIN7, SEPTIN8, SEPTIN9, SF3B2,
SFPQ, SIX1, SMARCC2, SMTN, SNAPC1, SP1, SPTAN1, SRRM2, TARDBP, TBL3, TCOF1, TLN1, TOP2A, TOP2B, TPR, TRIM21, TRIP13, TUBA1C, TUBA3E, TUBA4A, TUBB, TUBB2A, TUBB2B, TUBB3, TUBB4B,
TUBB6, UBA52, VIM, WAPL, ZBTB12, ZNF609
